Relations of Homo sapiens CCDC70 in curated interaction databases, through Pathway Commons

CCDC70 interacts with AGTRAP (IntAct/BioGRID) [PMID 32296183]; BCAR1 (BioGRID) [PMID 33001583]; BMP10 (IntAct/BioGRID) [PMID 32296183]; CXCL16 (BioGRID) [PMID 32296183]; FAM9B (IntAct/BioGRID) [PMID 25416956]; FATE1 (IntAct/BioGRID) [PMID 25416956, 31515488, 32296183]; GOLGA2 (IntAct/BioGRID) [PMID 25416956]; HSPB1 (IntAct/BioGRID) [PMID 25277244]; MAP7 (IntAct/BioGRID) [PMID 32296183]; PRPF31 (IntAct/BioGRID) [PMID 32296183]; PRPF8 (IntAct/BioGRID) [PMID 30021884]; SLTM (BioGRID) [PMID 33961781]; TBC1D10B (IntAct/BioGRID) [PMID 32296183]; TCP10L (IntAct/BioGRID) [PMID 32296183]; TMEM11 (IntAct/BioGRID) [PMID 32296183]; TNF (IntAct/BioGRID) [PMID 32296183]; USE1 (IntAct/BioGRID) [PMID 32296183]; ZC3H18 (BioGRID) [PMID 33961781].